CD8-positive, alpha-beta T cell activation (GO:0036037)
Homo sapiens, miEAA, GO Annotations indirect mature

microRNAs (58):
hsa-miR-339-5p, hsa-miR-8060, hsa-miR-6857-5p, hsa-miR-767-5p, hsa-miR-6883-5p, hsa-miR-6130, hsa-miR-4510, hsa-miR-6785-5p, hsa-miR-509-3p, hsa-miR-139-3p, hsa-miR-218-5p, hsa-miR-124-3p, hsa-miR-4493, hsa-miR-455-3p, hsa-miR-6797-5p, hsa-miR-4670-3p, hsa-miR-2110, hsa-miR-6854-5p, hsa-miR-9-5p, hsa-miR-6133, hsa-miR-504-3p, hsa-miR-10b-5p, hsa-miR-6825-5p, hsa-miR-183-5p, hsa-miR-143-5p,
hsa-miR-6864-3p, hsa-miR-615-3p, hsa-miR-3135b, hsa-miR-4728-5p, hsa-miR-8082, hsa-miR-3175, hsa-miR-6773-3p, hsa-miR-450a-2-3p, hsa-miR-152-3p, hsa-miR-605-3p, hsa-miR-122-5p, hsa-miR-148b-3p, hsa-miR-6126, hsa-miR-3620-3p, hsa-miR-500b-3p, hsa-miR-6129, hsa-miR-6127, hsa-miR-3652, hsa-miR-4534, hsa-miR-5582-5p, hsa-miR-6879-3p, hsa-miR-149-3p, hsa-miR-296-3p, hsa-miR-4430, hsa-miR-10a-5p,
hsa-miR-92a-3p, hsa-miR-3672, hsa-miR-4524a-3p, hsa-miR-1249-5p, hsa-miR-6810-5p, hsa-miR-148a-3p, hsa-miR-4756-3p, hsa-miR-6770-5p
